# Nandrolone phenpropionate

Organism: Homo sapiens
Source: DSigDB
Evidence: PubChem bioassay activity

Targets (3):
- ESR1 (estrogen receptor 1): Potency 0.1188 uM; Potency 0.674 uM; Ratio Potency (uM) 1.39605 uM
- AR (androgen receptor): Potency 0.0019 uM; Ratio Potency (uM) 0.01028 uM; Potency 0.0107 uM
- NR3C1 (nuclear receptor subfamily 3 group C member 1): Potency 6.74 uM
